# negative regulation of amyloid-beta formation

Organism: Bos taurus
Source: Gene Ontology annotations
Aspect: biological process
Evidence codes: IEA electronic annotation; ISS sequence or structural similarity

Any process that stops, prevents or reduces the frequency, rate or extent of amyloid-beta formation.

Genes annotated directly (1):
- PIN1 (peptidylprolyl cis/trans isomerase, NIMA-interacting 1): involved in, ISS; IEA

Genes annotated directly: involved in, IEA (7):
- RTN4 (reticulon 4)
- APOE (apolipoprotein E)
- IGF1 (insulin like growth factor 1)
- ADAM10 (ADAM metallopeptidase domain 10)
- SORL1 (sortilin related receptor 1)
- GGA3 (golgi associated, gamma adaptin ear containing, ARF binding protein 3)
- RTN2 (reticulon 2)

Identifier: GO:1902430
Synonyms: down regulation of beta-amyloid formation; down-regulation of beta-amyloid formation; downregulation of beta-amyloid formation; negative regulation of beta-amyloid formation
Parent terms: is a regulation of amyloid-beta formation; is a negative regulation of amyloid precursor protein catabolic process
Regulates: negatively regulates amyloid-beta formation
